# TG(24:0/o-18:0/20:3n6)

Organism: Homo sapiens
Source: Harmonizome dataset HMDB Metabolites of Enzymes
Set type: metabolite
Association: protein-metabolite associations by manual literature curation
Measurement: association by literature curation

Genes (34):
APOE, MGLL, LIPE, APOA5, CPT1B, SLC27A1, DGAT2, CPT2, MTTP, CEL, APOA1, LIPC, LPL, LIPG, MOGAT1, PNLIP, PNPLA4, LIPF, DGAT1, CD36, CES1, LIPA, P4HB, PLB1, PNLIPRP2,
PNLIPRP1, MOGAT2, APOB, APOC3, PNPLA3, MOGAT3, CPT1A, CETP, APOA4

Link: http://www.hmdb.ca/metabolites/HMDB47713
